# digenic dyskeratosis congenita

Organism: Rattus norvegicus
Source: Alliance of Genome Resources disease annotations
Evidence codes: IEA electronic annotation

A dyskeratosis congenita characterized by combination of mucocutaneous features including abnormal skin pigmentation, nail dystrophy, thin hair, and oral leukoplakia that has material basis in heterozygous mutation in the TYMS gene combined with a specific haplotype in the ENOSF1 gene, both of which reside on chromosome 18p11.

Associated genes (1):
- Tyms (thymidylate synthetase): implicated via orthology, IEA based on TYMS (Hsa)

Identifier: DOID:0060984
Synonyms: DKCD; dyskeratosis congenita, digenic; TYMS-RELATED DISORDER
Parent terms: is a dyskeratosis congenita
